MRPS16 (Saccharomyces cerevisiae): relations recorded in curated interaction databases

MRPS16 interacts with CCR4 (BioGRID) [PMID 29158339]; EHD3 (IntAct/BioGRID) [PMID 16429126]; IMD4 (IntAct) [PMID 16429126]; MRP1 (IntAct/BioGRID) [PMID 16429126, 16554755]; MRPS12 (IntAct) [PMID 16429126, 16554755]; MRPS17 (IntAct/BioGRID) [PMID 12392552, 16429126, 16554755]; MRPS28 (IntAct/BioGRID) [PMID 16429126, 16554755]; MRPS35 (IntAct/BioGRID) [PMID 12392552, 16429126, 16554755]; MRPS5 (IntAct/BioGRID) [PMID 11805826, 16429126, 16554755]; MRPS9 (IntAct/BioGRID) [PMID 16429126, 16554755]; NAB2 (BioGRID) [PMID 19840948]; PSD2 (IntAct) [PMID 16429126]; PUS7 (IntAct) [PMID 16429126]; SSA2 (IntAct) [PMID 19536198]; TAN1 (IntAct) [PMID 16429126].
MRPS16 is in a complex with EHD3 (IntAct) [PMID 14681455, 25609543, 28154081]; MRP1 (IntAct) [PMID 14681455, 25609543, 28154081]; MRPS12 (IntAct) [PMID 14681455, 25609543, 28154081]; MRPS17 (IntAct) [PMID 14681455, 25609543, 28154081]; MRPS28 (IntAct) [PMID 14681455, 25609543, 28154081]; MRPS35 (IntAct) [PMID 14681455, 25609543, 28154081]; MRPS5 (IntAct) [PMID 14681455, 25609543, 28154081]; MRPS9 (IntAct) [PMID 14681455, 25609543, 28154081].